alpha-N-acetylneuraminyl-2,3-beta-galactosyl-1,3-N-acetyl-galactosaminide 6-alpha-sialyltransferase activity
Gallus gallus, Gene Ontology annotations

Catalysis of the reaction: alpha-N-acetylneuraminyl-(2->3)-beta-D-galactosyl-(1->3)-N-acetyl-D-galactosaminyl-R + CMP-N-acetyl-beta-neuraminate = alpha-N-acetylneuraminyl-(2->3)-beta-D-galactosyl-(1->3)-[N-acetyl-alpha-neuraminyl-(2->6)]-N-acetyl-D-galactosaminyl-R + CMP.

Identifier: GO:0047290
Synonyms: (alpha-N-acetylneuraminyl-2,3-beta-galactosyl-1,3)-N-acetylgalactosaminide alpha-2,6-sialyltransferase activity
Parent terms: is a sialyltransferase activity
Aspect: molecular function
Evidence codes: IEA electronic annotation

Genes annotated directly (2):
- ST6GALNAC4 (ST6 N-acetylgalactosaminide alpha-2,6-sialyltransferase 4): enables, IEA
- ST6GALNAC3 (ST6 N-acetylgalactosaminide alpha-2,6-sialyltransferase 3): enables, IEA
